Organism: Rattus norvegicus
Source: Rat Genome Database Pathway Ontology annotations
Evidence codes: ISO sequence orthology

Genes annotated directly: ISO from SMPDB (13):
- Cmpk1 (cytidine/uridine monophosphate kinase 1)
- Ctps1 (CTP synthase 1)
- Dck (deoxycytidine kinase)
- Dctd (dCMP deaminase)
- Nme1 (NME/NM23 nucleoside diphosphate kinase 1)
- Nt5c (5', 3'-nucleotidase, cytosolic)
- Rrm1 (ribonucleotide reductase catalytic subunit M1)
- Rrm2 (ribonucleotide reductase regulatory subunit M2)
- Rrm2b (ribonucleotide reductase regulatory TP53 inducible subunit M2B)
- Slc28a1 (solute carrier family 28 member 1)
- Slc28a3 (solute carrier family 28 member 3)
- Slc29a1 (solute carrier family 29 member 1)
- Tyms (thymidylate synthetase)

Pathway: gemcitabine pharmacodynamics pathway
The pathway of gemcitabine-target interaction and of the biochemical or physiological responses to drug. Gemcitabine is a cytidine analogue that is administered as a prodrug for the treatment of certain types of cancer. The diphosphate form is an inhibitor of ribonucleotide reductases, essential enzymes of deoxyribonucleotide synthesis. Genetic variations can cause differences in the response of the organism to the drug.
Identifier: PW:0000760
Parent terms: is a gemcitabine pathway
